# Skeletal muscle cell, Skeletal muscle

Organism: Mus musculus
Source: CellMarker 2.0
Tissue: Skeletal muscle
Condition: normal

Marker genes (1):
- Tnni2 (troponin I, skeletal, fast 2): experiment (PMID 30923344)

Cell Ontology: CL:0000188
Papers: Author Correction: Single-cell profiling reveals heterogeneity and functional patterning of GPCR expression in the vascular system. Nature communications 2019 (PMID 30923344)
